Structure: eye (part 5 of 6)
Species: Danio rerio
Database: Alliance of Genome Resources curated wild-type expression
Description: Cavitated compound organ that consists of the neural retina, lens, cornea and iris and is the sensory apparatus of the visual system.
Identifier: ZFA:0000107
Synonyms: eyes
Parent terms: is a anatomical entity; is a cavitated compound organ; part of head; part of visual system
Child terms with annotated genes: corneal primordium (3); optic furrow (43); sclera (1); anterior segment eye (697); posterior segment eye (2293); ventral canal eye (1)
Aspect: zebrafish anatomy
Further genes annotated only to more specific terms: 1736

Genes expressed here, continued:
- pdca: (Adult, cDNA clone) PMID:16379021
- pdcd11: (Pharyngula:Prim-15, RNA in situ); (Pharyngula:High-pec, RNA in situ); 2 more
- pde11a: (Juvenile:Days 30-44, RT-PCR) PMID:36737489; (Larval:Day 4, RT-PCR) PMID:36737489; 2 more
- pde11al: (Juvenile:Days 45-89, RT-PCR) PMID:36737489; (Adult, RT-PCR) PMID:36737489; 2 more
- pde1a: (Adult, RT-PCR) PMID:24700876
- pde6a: (Larval:Day 4, RNA in situ) PMID:35563172; (Larval:Day 4, RT-PCR) PMID:35563172
- pde6b: (Juvenile:Days 30-44, western) PMID:28209709; (Juvenile:Days 45-89, western) PMID:28209709; 1 more
- pde6c: (Larval:Protruding-mouth, RNA in situ) PMID:18077698; (Adult, cDNA clone) PMID:16379021; 1 more
- pde6ha: (Adult, cDNA clone) PMID:16379021; (Larval:Day 4, RT-PCR) PMID:35563172
- pde6hb (phosphodiesterase 6H, cGMP-specific, cone, gamma, paralog b): (Adult, cDNA clone) PMID:16379021
- pde9aa: (Adult, RT-PCR) PMID:32826058
- pde9ac: (Adult, RT-PCR) PMID:32826058
- pdha1a: (Pharyngula:Prim-25, RNA in situ); (Pharyngula:Prim-15, RNA in situ)
- pdia5: (Pharyngula:Prim-25, RNA in situ); (Pharyngula:Prim-15, RNA in situ)
- pdlim3a: (Pharyngula:Prim-15, RNA in situ) PMID:17045553
- pdlim5a (PDZ and LIM domain 5a): (Hatching:Long-pec, RNA in situ) PMID:17937393; (Pharyngula:Prim-15, RNA in situ) PMID:17937393
- pdlim7: (Hatching:Long-pec, RNA in situ) PMID:17937393
- pds5b: (Larval:Day 5, RNA in situ) PMID:19723591
- peli1b: (Pharyngula:Prim-25, RNA in situ) PMID:30716445; (Hatching:Long-pec, RNA in situ) PMID:30716445
- pepd: (Pharyngula:Prim-25, RNA in situ); (Pharyngula:Prim-15, RNA in situ)
- pes1: (Pharyngula:Prim-5, RNA in situ) PMID:8985183; (Pharyngula:Prim-5, RNA in situ) PMID:22872088; 2 more
- pfas: (Adult, RT-PCR) PMID:25714999
- pglyrp2: (Adult, RT-PCR) PMID:39888929
- pglyrp5: (Adult, RT-PCR) PMID:39888929
- pglyrp6: (Adult, RT-PCR) PMID:39888929
- phc2a: (Hatching:Long-pec, RNA in situ) PMID:29985950
- phf6 (PHD finger protein 6): (Adult, RT-PCR) PMID:33251223
- phox2a: (Hatching:Long-pec, RNA in situ) PMID:36117635
- phox2bb: (Pharyngula:Prim-25, RNA in situ) PMID:17215310
- pif1: (Pharyngula:Prim-15, RNA in situ); (Hatching:Long-pec, RNA in situ); 2 more
- pik3c2b (phosphatidylinositol-4-phosphate 3-kinase, catalytic subunit type 2 beta): (Pharyngula:High-pec, RNA in situ); (Hatching:Long-pec, RNA in situ)
- pik3ca: (Larval:Day 5, RT-PCR) PMID:25144531; (Hatching:Long-pec, RT-PCR) PMID:25144531; 1 more
- pik3r1: (Hatching:Long-pec, RT-PCR) PMID:25144531; (Larval:Protruding-mouth, RT-PCR) PMID:25144531; 1 more
- pik3r3b: (Hatching:Long-pec, RNA in situ); (Pharyngula:High-pec, RNA in situ)
- pikfyve: (Adult, RT-PCR) PMID:18558518
- pim1: (Pharyngula:Prim-15, RNA in situ) PMID:25476803
- pin1: (Pharyngula:Prim-5, immunohistochemistry) PMID:28426725; (Hatching:Long-pec, immunohistochemistry) PMID:28426725
- pink1: (Larval:Day 5, RT-PCR) PMID:36428971; (Juvenile:Days 30-44, RT-PCR) PMID:36428971; 3 more
- pinx1: (Adult, RT-PCR) PMID:18583067; (Adult, northern) PMID:18583067
- pip4k2aa: (Hatching:Long-pec, RNA in situ) PMID:23542014; (Pharyngula:Prim-5, RNA in situ) PMID:23542014
- pitpnb: (Adult, western) PMID:20545905; (Adult, RNA in situ) PMID:20545905; 1 more
- pitpnbl: (Adult, RT-PCR) PMID:20545905
- pitx1: (Pharyngula:High-pec, RNA in situ) PMID:18486365; (Segmentation:14-19 somites, RNA in situ) PMID:18486365; 7 more
- pitx2: (Pharyngula:Prim-25, RNA in situ) PMID:18486365; (Pharyngula:Prim-15, RNA in situ) PMID:18486365; 14 more
- pitx3 (paired-like homeodomain 3): (Adult, RT-PCR) PMID:15804565; (Adult, RT-PCR) PMID:15533792; 10 more
- piwil1: (Pharyngula:Prim-5, RNA in situ) PMID:14516689; (Pharyngula:Prim-25, RNA in situ) PMID:14516689
- pkd2: (Adult, RNA in situ) PMID:16943304
- pkdcca: (Pharyngula:Prim-5, RNA in situ) PMID:23559552; (Hatching:Long-pec, RNA in situ) PMID:23559552
- pkdccb: (Hatching:Long-pec, RNA in situ) PMID:23559552; (Pharyngula:Prim-5, RNA in situ) PMID:23559552
- pknox1.2: (Pharyngula:Prim-5, RNA in situ) PMID:20423710
- pkz: (Adult, RT-PCR) PMID:15659550; (Adult, RT-PCR) PMID:18312693
- pla2g6 (phospholipase A2, group VI (cytosolic, calcium-independent)): (Larval:Protruding-mouth, RNA in situ) PMID:42196263; (Adult, RT-PCR) PMID:29494608; 2 more
- plaa: (Pharyngula:Prim-25, RNA in situ); (Pharyngula:Prim-15, RNA in situ)
- plag1: (Pharyngula:Prim-15, RNA in situ) PMID:16378757; (Pharyngula:Prim-25, RNA in situ) PMID:16378757; 1 more
- plagx: (Pharyngula:Prim-25, RNA in situ) PMID:16378757; (Hatching:Long-pec, RNA in situ) PMID:16378757
- plaua: (Adult, RT-PCR) PMID:22733817
- plaub: (Adult, RT-PCR) PMID:22733817
- plekhf2 (pleckstrin homology and FYVE domain containing 2): (Adult, RT-PCR) PMID:35863537
- plk1: (Pharyngula:Prim-15, RNA in situ); (Hatching:Long-pec, RNA in situ) PMID:20553902; 5 more
- plk4 (polo-like kinase 4 (Drosophila)): (Hatching:Long-pec, RNA in situ) PMID:20625580; (Larval:Protruding-mouth, RNA in situ) PMID:20625580
- plod2: (Hatching:Long-pec, RNA in situ) PMID:34571620
- plppr1: (Hatching:Long-pec, RNA in situ); (Pharyngula:High-pec, RNA in situ); 2 more
- plxna4 (plexin A4): (Pharyngula:Prim-5, RNA in situ) PMID:32555736
- pmaip1: (Adult, RT-PCR) PMID:16888646
- pmela: (Adult, western) PMID:37833870
- pnp6: (Pharyngula:High-pec, RNA in situ); (Hatching:Long-pec, RNA in situ)
- pnpo: (Adult, RT-PCR) PMID:31616300
- pola1: (Pharyngula:Prim-15, RNA in situ); (Pharyngula:Prim-25, RNA in situ)
- pole2: (Pharyngula:Prim-25, RNA in situ); (Pharyngula:Prim-15, RNA in situ)
- pole3: (Pharyngula:Prim-25, RNA in situ); (Pharyngula:Prim-15, RNA in situ)
- polg: (Adult, RT-PCR) PMID:33469036
- polg2: (Larval:Day 5, RT-PCR) PMID:36428971; (Adult, RT-PCR) PMID:36428971
- polr1a: (Pharyngula:Prim-5, RNA in situ) PMID:25913037; (Pharyngula:Prim-15, RNA in situ); 1 more
- polr1b: (Pharyngula:Prim-25, RNA in situ); (Pharyngula:Prim-15, RNA in situ)
- polr1c: (Pharyngula:Prim-5, RNA in situ) PMID:27448281; (Pharyngula:Prim-25, RNA in situ) PMID:27448281; 4 more
- polr1d: (Pharyngula:Prim-25, RNA in situ) PMID:27448281; (Pharyngula:Prim-5, RNA in situ) PMID:27448281
- polr2d: (Adult, RT-PCR) PMID:17492136
- polrmt: (Larval:Day 5, RNA in situ) PMID:22465854
- pomgnt2: (Pharyngula:Prim-5, RNA in situ) PMID:22958903; (Larval:Protruding-mouth, RNA in situ) PMID:22958903
- pomt1 (protein-O-mannosyltransferase 1): (Pharyngula:Prim-5, RNA in situ) PMID:20466645
- pomt2: (Pharyngula:Prim-5, RNA in situ) PMID:20466645
- popdc1: (Pharyngula:Prim-5, RNA in situ) PMID:23019331
- pou3f1: (Hatching:Long-pec, RNA in situ)
- pou4f2: (Hatching:Long-pec, RNA in situ) PMID:23902762
- pparaa: (Larval:Protruding-mouth, RNA in situ) PMID:30358936
- pparab: (Larval:Protruding-mouth, RNA in situ) PMID:30358936
- ppat: (Pharyngula:Prim-15, RNA in situ); (Pharyngula:Prim-25, RNA in situ); 1 more
- ppdpfa: (Larval:Protruding-mouth, RNA in situ) PMID:24652768; (Adult, cDNA clone) PMID:16379021
- ppiaa: (Pharyngula:Prim-25, RNA in situ); (Hatching:Long-pec, RNA in situ)
- ppm1f: (Hatching:Long-pec, RNA in situ) PMID:19527677; (Adult, western) PMID:19527677
- ppm1g: (Pharyngula:Prim-5, RNA in situ) PMID:23723158; (Pharyngula:Prim-25, RNA in situ); 2 more
- ppp1caa: (Pharyngula:Prim-25, RNA in situ)
- ppp1r7: (Hatching:Long-pec, RNA in situ); (Pharyngula:Prim-25, RNA in situ); 1 more
- prdm1a: (Pharyngula:Prim-5, RNA in situ) PMID:32044379
- prdx2: (Pharyngula:Prim-25, RNA in situ); (Pharyngula:Prim-15, RNA in situ)
- prdx3: (Pharyngula:Prim-25, RNA in situ); (Pharyngula:Prim-15, RNA in situ)
- prdx4: (Pharyngula:Prim-15, RNA in situ); (Pharyngula:Prim-25, RNA in situ)
- prdx6: (Larval:Day 5, RNA in situ); (Pharyngula:Prim-25, RNA in situ); 3 more
- prickle1a: (Larval:Protruding-mouth, RNA in situ) PMID:23324328
- prim1: (Pharyngula:Prim-15, RNA in situ) PMID:18287205; (Hatching:Long-pec, RNA in situ) PMID:18287205
- prkci (protein kinase C, iota): (Larval:Days 7-13, immunohistochemistry) PMID:17092952; (Pharyngula:Prim-15, RNA in situ) PMID:17223574
- prkg1a: (Adult, RT-PCR) PMID:30269816
- prkg1b: (Adult, RT-PCR) PMID:30269816
- prkg2: (Adult, RT-PCR) PMID:30269816
- prkn: (Adult, RT-PCR) PMID:19439422
- prl2 (prolactin 2): (Adult, western) PMID:19584915; (Adult, RT-PCR) PMID:19584915
- prmt1: (Pharyngula:Prim-5, immunohistochemistry) PMID:21214862; (Pharyngula:Prim-5, RNA in situ) PMID:21214862; 1 more
- prmt7: (Pharyngula:Prim-5, RNA in situ) PMID:26186943
- prmt8b: (Pharyngula:Prim-5, RNA in situ) PMID:23554853
- prnpb: (Pharyngula:Prim-15, RNA in situ) PMID:19278297
- prom1a: (Adult, RT-PCR) PMID:20503380; (Adult, RT-PCR) PMID:33251495; 1 more
- prom1b: (Adult, RT-PCR) PMID:20503380; (Adult, RT-PCR) PMID:33251495
- prox1a: (Adult, RT-PCR) PMID:18331627; (Pharyngula:Prim-25, RNA in situ) PMID:20060621
- prox2: (Adult, RT-PCR) PMID:19035352
- prpf4: (Pharyngula:Prim-5, RNA in situ) PMID:30174136; (Pharyngula:Prim-25, RNA in situ) PMID:30174136
- prps1a: (Larval:Day 5, immunohistochemistry) PMID:32243675; (Pharyngula:Prim-5, RNA in situ) PMID:30874365
- prps1b (phosphoribosyl pyrophosphate synthetase 1B): (Larval:Day 5, immunohistochemistry) PMID:32243675
- prr12a: (Adult, RT-PCR) PMID:38674426; (Hatching:Long-pec, RNA in situ) PMID:38674426
- prr12b: (Hatching:Long-pec, RNA in situ) PMID:38674426; (Adult, RT-PCR) PMID:38674426
- prss56: (Adult, RT-PCR) PMID:35285860
- psen2 (presenilin 2): (Pharyngula:Prim-5, RNA in situ) PMID:12424519
- psmd2: (Pharyngula:Prim-5, RNA in situ) PMID:30624971; (Larval:Protruding-mouth, RNA in situ) PMID:30624971
- ptch1: (Juvenile:Days 30-44, RT-PCR) PMID:22003118
- ptena: (Larval:Day 5, RNA in situ) PMID:16193492; (Hatching:Long-pec, RNA in situ) PMID:16193492; 1 more
- ptenb: (Hatching:Long-pec, RNA in situ) PMID:16193492; (Larval:Day 5, RNA in situ) PMID:16193492
- ptf1a (pancreas associated transcription factor 1a): (Hatching:Long-pec, RNA in situ) PMID:23515471; (Pharyngula:Prim-25, RNA in situ) PMID:23515471
- ptgdsb.1: (Adult, cDNA clone) PMID:16379021
- ptger1a: (Adult, RT-PCR) PMID:23892039
- ptger1b: (Adult, RT-PCR) PMID:23892039
- ptger1c: (Adult, RT-PCR) PMID:23892039
- ptger2a: (Adult, RT-PCR) PMID:23770421
- ptger2b: (Adult, RT-PCR) PMID:23770421
- ptger3: (Adult, RT-PCR) PMID:23892039
- ptger4a: (Adult, RT-PCR) PMID:23770421
- ptger4b: (Adult, RT-PCR) PMID:23770421
- ptgir: (Adult, RT-PCR) PMID:23770421
- ptgr1.1: (Pharyngula:Prim-15, RNA in situ); (Pharyngula:Prim-25, RNA in situ)
- ptgs1 (prostaglandin-endoperoxide synthase 1): (Adult, RT-PCR) PMID:17112475; (Larval:Day 4, RNA in situ) PMID:12011329
- ptgs2a: (Adult, RT-PCR) PMID:17112475; (Larval:Day 4, RNA in situ) PMID:12011329
- ptgs2b: (Adult, RT-PCR) PMID:17112475
- pth1a (parathyroid hormone 1a): (Adult, RT-PCR) PMID:24169558
- pth1b: (Adult, RT-PCR) PMID:24169558
- pth1r: (Adult, RT-PCR) PMID:25872007
- pth2: (Pharyngula:Prim-25, RNA in situ); (Pharyngula:High-pec, RNA in situ); 2 more
- pthlha: (Larval:Day 4, RNA in situ) PMID:22761277
- pthlhb: (Hatching:Long-pec, RNA in situ) PMID:22761277; (Larval:Day 4, RNA in situ) PMID:22761277
- ptk2ab: (Juvenile:Days 30-44, RT-PCR) PMID:28398482; (Adult, RT-PCR) PMID:28398482
- ptk7a: (Pharyngula:Prim-5, RNA in situ) PMID:25151948
- ptmab: (Adult, cDNA clone) PMID:16379021; (Hatching:Long-pec, RNA in situ) PMID:18351673
- ptp4a1: (Hatching:Long-pec, RNA in situ) PMID:23641863; (Pharyngula:Prim-25, RNA in situ) PMID:23641863
- ptp4a2b: (Larval:Protruding-mouth, RNA in situ) PMID:23641863; (Pharyngula:Prim-25, RNA in situ) PMID:23641863; 1 more
- ptpn12 (protein tyrosine phosphatase non-receptor type 12): (Adult, RT-PCR) PMID:26250342; (Pharyngula:Prim-25, RNA in situ); 1 more
- ptpra: (Pharyngula:Prim-5, immunohistochemistry) PMID:11836793; (Larval:Protruding-mouth, RNA in situ) PMID:11731262
- ptprfa: (Larval:Protruding-mouth, RNA in situ) PMID:11731262; (Pharyngula:Prim-5, RNA in situ) PMID:11731262
- ptprk: (Pharyngula:Prim-15, RNA in situ); (Pharyngula:Prim-25, RNA in situ)
- ptpro: (Adult, RT-PCR) PMID:23361036
- ptprsa: (Pharyngula:Prim-5, RNA in situ) PMID:11731262; (Larval:Protruding-mouth, RNA in situ) PMID:11731262
- puf60b: (Hatching:Long-pec, RNA in situ)
- pwp2h: (Pharyngula:Prim-5, RNA in situ) PMID:21954116
- pxna: (Hatching:Long-pec, immunohistochemistry) PMID:16973147
- pycard (PYD and CARD domain containing): (Adult, RT-PCR) PMID:39916610
- pygb (phosphorylase, glycogen; brain): (Adult, RT-PCR) PMID:20138234
- pygl: (Adult, RT-PCR) PMID:20138234
- pygma: (Adult, RT-PCR) PMID:20138234
- pygmb (phosphorylase, glycogen, muscle b): (Adult, RT-PCR) PMID:20138234
- pyya: (Adult, RT-PCR) PMID:23508731
- pyyb: (Adult, RT-PCR) PMID:23508731
- qdpra: (Larval:Protruding-mouth, RNA in situ) PMID:30995231
- qdprb.1: (Pharyngula:Prim-5, RNA in situ) PMID:30995231
- rab10: (Adult, RT-PCR) PMID:37813209
- rab11fip4a: (Hatching:Long-pec, RNA in situ); (Pharyngula:Prim-15, RNA in situ); 4 more
- rab27a: (Adult, RT-PCR) PMID:37813209; (Pharyngula:Prim-5, RNA in situ) PMID:26420894
- rab3aa: (Adult, RT-PCR) PMID:37813209
- rab3c: (Hatching:Long-pec, RNA in situ); (Pharyngula:Prim-25, RNA in situ); 2 more
- rab7a: (Adult, RT-PCR) PMID:37813209; (Juvenile:Days 45-89, mass spec) PMID:35471581
- rab8a: (Adult, RT-PCR) PMID:37813209
- rack1: (Adult, cDNA clone) PMID:16379021
- rad21a: (Larval:Day 5, RNA in situ) PMID:19723591
- ran (RAN, member RAS oncogene family): (Larval:Protruding-mouth, RNA in situ) PMID:30624971; (Pharyngula:Prim-25, RNA in situ); 3 more
- rangrf: (Pharyngula:Prim-5, RNA in situ) PMID:26903377
- rarab: (Hatching:Long-pec, RNA in situ) PMID:16455309; (Pharyngula:Prim-15, RNA in situ); 1 more
- rars1: (Pharyngula:Prim-25, RNA in situ); (Pharyngula:Prim-15, RNA in situ)
- rassf1: (Hatching:Long-pec, RNA in situ); (Pharyngula:Prim-25, RNA in situ); 2 more
- rbbp4: (Hatching:Long-pec, RNA in situ) PMID:29985950; (Adult, RT-PCR) PMID:29985950
- rbfox1: (Larval:Day 4, RT-PCR) PMID:36737489; (Juvenile:Days 45-89, RT-PCR) PMID:36737489; 3 more
- rbfox1l: (Juvenile:Days 45-89, RT-PCR) PMID:36737489; (Adult, RT-PCR) PMID:36737489; 2 more
- rbm24a: (Larval:Protruding-mouth, RNA in situ) PMID:25170925
- rbm24b: (Larval:Protruding-mouth, RNA in situ) PMID:25170925
- rbp1.2: (Adult, RT-PCR) PMID:33251495
- rbp3: (Larval:Day 4, RT-PCR) PMID:35563172; (Adult, cDNA clone) PMID:16379021; 1 more
- rbp4l: (Adult, cDNA clone) PMID:16379021
- rbp5: (Pharyngula:Prim-15, RNA in situ); (Pharyngula:Prim-25, RNA in situ); 2 more
- rbp7a: (Adult, RT-PCR) PMID:20398800
- rbp7b: (Adult, RT-PCR) PMID:20398800
- rbpjb: (Larval:Protruding-mouth, RNA in situ) PMID:20549708
- rca2.1: (Adult, RT-PCR) PMID:22252228
- rca2.2: (Adult, RT-PCR) PMID:22252228
- rcn1: (Adult, RT-PCR) PMID:18282108
- rcor1: (Hatching:Long-pec, RNA in situ) PMID:31301200
- rcvrn2: (Larval:Protruding-mouth, RNA in situ) PMID:21051334; (Juvenile:Days 30-44, RT-PCR) PMID:35372349
- rdh10a: (Pharyngula:Prim-5, RNA in situ) PMID:21555593
- rdh10b: (Larval:Protruding-mouth, RNA in situ) PMID:16938888
- rdh12 (retinol dehydrogenase 12): (Adult, RT-PCR) PMID:16938888; (Larval:Protruding-mouth, RNA in situ) PMID:16938888
- rdh5 (retinol dehydrogenase 5 (11-cis/9-cis)): (Adult, RT-PCR) PMID:16938888
- rdh8a: (Adult, RT-PCR) PMID:16938888; (Larval:Protruding-mouth, RNA in situ) PMID:16938888
- rdh8b: (Adult, RT-PCR) PMID:16938888; (Larval:Protruding-mouth, RNA in situ) PMID:16938888
- reln: (Larval:Protruding-mouth, RNA in situ) PMID:22364494
- rem2: (Larval:Day 5, RNA in situ) PMID:20729629; (Hatching:Long-pec, RNA in situ) PMID:20729629; 2 more
- rest: (Pharyngula:High-pec, RNA in situ) PMID:20122919
- rfc2: (Hatching:Long-pec, RNA in situ) PMID:39368701; (Pharyngula:Prim-15, RNA in situ); 1 more
- rfc5: (Hatching:Long-pec, RNA in situ) PMID:39368701
- rgcc: (Pharyngula:High-pec, RNA in situ); (Hatching:Long-pec, RNA in situ)
- rgra: (Adult, expression assay) PMID:26450929
- rgrb: (Adult, expression assay) PMID:26450929
- rgs18: (Pharyngula:Prim-5, RNA in situ) PMID:22308195
- rgs5a: (Adult, cDNA clone) PMID:16379021
- rgs9a: (Juvenile:Days 30-44, RT-PCR) PMID:35372349
- rgs9b: (Juvenile:Days 30-44, RT-PCR) PMID:35372349
- rho: (Adult, RT-PCR) PMID:21447259; (Adult, RT-PCR) PMID:28398482; 14 more
- rhoab: (Adult, northern) PMID:16019189
- rhol: (Adult, expression assay) PMID:26450929; (Adult, RT-PCR) PMID:21447259
- ripk1l: (Adult, RT-PCR) PMID:35981661
- ripor2 (RHO family interacting cell polarization regulator 2): (Pharyngula:Prim-5, RNA in situ) PMID:24687993
- rlbp1a: (Larval:Day 5, RNA in situ) PMID:18502992; (Larval:Protruding-mouth, RNA in situ) PMID:18502992; 2 more
- rlbp1b: (Larval:Days 7-13, RNA in situ) PMID:18502992; (Larval:Day 5, RNA in situ) PMID:18502992; 3 more
- rln3a: (Adult, RT-PCR) PMID:19780785
- rln3b: (Adult, RT-PCR) PMID:19780785
- rmrp: (Pharyngula:Prim-5, RNA in situ) PMID:31237961
- rnaseh2b: (Pharyngula:Prim-15, RNA in situ); (Pharyngula:Prim-25, RNA in situ)
- rnasel4: (Adult, RT-PCR) PMID:17347156
- rnaset2 (ribonuclease T2): (Adult, RT-PCR) PMID:19619322
- rnaset2l: (Adult, RT-PCR) PMID:19619322
- rnf11b: (Hatching:Long-pec, RNA in situ) PMID:22609198
- rnf152: (Pharyngula:Prim-5, RNA in situ) PMID:29276941
- rnf2: (Adult, RT-PCR) PMID:29985950
- rnu6-z2: (Adult, RT-PCR)
- rnu6-z3: (Adult, RT-PCR)
- robo2: (Adult, RT-PCR) PMID:16625395
- rom1b: (Adult, cDNA clone) PMID:16379021
- roraa: (Hatching:Long-pec, RNA in situ) PMID:17685489; (Larval:Protruding-mouth, RNA in situ) PMID:17685489; 1 more
- rorab: (Larval:Day 5, RNA in situ); (Hatching:Long-pec, RNA in situ); 3 more
- rorb: (Hatching:Long-pec, RNA in situ) PMID:17374568; (Larval:Protruding-mouth, RNA in situ) PMID:17374568
- rp1l1b: (Larval:Day 4, RT-PCR) PMID:35563172
- rp2: (Juvenile:Days 45-89, mass spec) PMID:35471581; (Juvenile:Days 30-44, western) PMID:28209709; 9 more
- rpa3: (Pharyngula:Prim-15, RNA in situ); (Pharyngula:Prim-25, RNA in situ)
- rpe65a: (Larval:Day 5, immunohistochemistry) PMID:17868371; (Larval:Day 5, western) PMID:17868371; 1 more
- rpe65b: (Adult, RT-PCR) PMID:21235714
- rpf2 (ribosome production factor 2 homolog): (Pharyngula:Prim-25, RNA in situ); (Pharyngula:High-pec, RNA in situ); 2 more
- rpgra: (Adult, RT-PCR) PMID:19955120
- rpgrb: (Adult, RT-PCR) PMID:19955120; (Adult, RT-PCR) PMID:26431479
- rpl11 (ribosomal protein L11): (Adult, cDNA clone) PMID:16379021
- rpl12: (Adult, cDNA clone) PMID:16379021
- rpl13a: (Adult, RT-PCR) PMID:17492136; (Adult, RT-PCR) PMID:20349143
- rpl18 (ribosomal protein L18): (Larval:Protruding-mouth, RNA in situ) PMID:32075953; (Hatching:Long-pec, RNA in situ) PMID:32075953
- rpl3 (ribosomal protein L3): (Adult, cDNA clone) PMID:16379021
- rpl4 (ribosomal protein L4): (Adult, cDNA clone) PMID:16379021
- rpl7a: (Pharyngula:Prim-5, RNA in situ) PMID:18356958; (Hatching:Long-pec, RNA in situ) PMID:18356958; 10 more
- rpl7l1: (Pharyngula:Prim-15, RNA in situ); (Pharyngula:Prim-25, RNA in situ)
- rplp0: (Hatching:Long-pec, RNA in situ); (Adult, cDNA clone) PMID:16379021
- rps17: (Pharyngula:Prim-25, RNA in situ); (Pharyngula:Prim-15, RNA in situ)
- rps2: (Larval:Day 5, RNA in situ); (Adult, cDNA clone) PMID:16379021
- rpsa: (Adult, cDNA clone) PMID:16379021
- rrh: (Adult, expression assay) PMID:26450929
- rrm2: (Adult, RT-PCR) PMID:21887375; (Pharyngula:Prim-25, RNA in situ); 1 more
- rrm2b: (Pharyngula:Prim-5, RNA in situ) PMID:21194559; (Hatching:Long-pec, RNA in situ) PMID:21194559; 1 more
- rrp12: (Pharyngula:Prim-15, RNA in situ); (Pharyngula:Prim-25, RNA in situ)
- rrp7a: (Hatching:Long-pec, RNA in situ) PMID:33199730
- rrs1: (Pharyngula:Prim-25, RNA in situ); (Pharyngula:Prim-15, RNA in situ)
- rs1a: (Hatching:Long-pec, RT-PCR) PMID:41171855; (Hatching:Long-pec, RNA-seq) PMID:41171855; 6 more
- rs1b (retinoschisin 1b): (Larval:Protruding-mouth, RNA-seq) PMID:41171855; (Larval:Protruding-mouth, RT-PCR) PMID:41171855; 6 more
- rsad2: (Larval:Day 5, RNA in situ) PMID:36309322; (Larval:Protruding-mouth, RNA in situ) PMID:36309322
- rsl24d1: (Pharyngula:Prim-5, RNA in situ) PMID:26420894
- rspo1: (Adult, RT-PCR) PMID:20349143
- rtn1a (reticulon 1a): (Hatching:Long-pec, RNA in situ); (Adult, RT-PCR) PMID:15858203
- rtn1b: (Adult, RT-PCR) PMID:15858203
- rtn3: (Adult, RT-PCR) PMID:15858203
- rtn4a (reticulon 4a): (Pharyngula:Prim-5, RNA in situ) PMID:19041397; (Pharyngula:Prim-5, RNA in situ) PMID:24755266; 2 more
- rtn4b: (Pharyngula:Prim-5, immunohistochemistry) PMID:24755266; (Pharyngula:Prim-5, RNA in situ) PMID:24755266; 1 more
- rx1: (Pharyngula:Prim-25, RNA in situ) PMID:24627485; (Larval:Day 4, RT-PCR) PMID:35563172
- rx2: (Larval:Protruding-mouth, RT-PCR) PMID:32984302; (Larval:Day 4, RT-PCR) PMID:35563172; 2 more
- rxfp1: (Adult, RT-PCR) PMID:21158758
- rxfp3.2b: (Hatching:Long-pec, RNA in situ) PMID:24147554
- rxrba: (Adult, RT-PCR) PMID:18158153
- ryk: (Pharyngula:Prim-15, RNA in situ) PMID:20660632
- s100a10a: (Adult, RT-PCR) PMID:18275604
- s100b: (Adult, RT-PCR) PMID:18275604
- s100p: (Hatching:Long-pec, RNA in situ) PMID:33728688
- s100s: (Adult, RT-PCR) PMID:18275604
- s100t: (Adult, RT-PCR) PMID:18275604
- s100z: (Adult, RT-PCR) PMID:18275604
- s1pr1: (Hatching:Long-pec, RNA in situ) PMID:29922649; (Adult, RT-PCR) PMID:23229546
- s1pr2 (sphingosine-1-phosphate receptor 2): (Adult, RT-PCR) PMID:23229546
- s1pr3a (sphingosine-1-phosphate receptor 3a): (Adult, RT-PCR) PMID:23229546
- s1pr3b: (Adult, RT-PCR) PMID:23229546
- s1pr4: (Adult, RT-PCR) PMID:23229546
- s1pr5a: (Adult, RT-PCR) PMID:23229546
- sacs (sacsin molecular chaperone): (Adult, RT-PCR) PMID:23280630; (Pharyngula:Prim-5, RNA in situ) PMID:23280630
- sagb (S-antigen; retina and pineal gland (arrestin) b): (Adult, cDNA clone) PMID:16379021
- sap30l: (Adult, RT-PCR) PMID:22821512
- sar1b: (Larval:Day 4, RNA in situ) PMID:25559265; (Larval:Protruding-mouth, RNA in situ) PMID:25559265
- sars1: (Pharyngula:Prim-25, RNA in situ); (Pharyngula:High-pec, RNA in situ); 2 more
- sat1a.1: (Adult, RT-PCR) PMID:23326562
- sat1a.2: (Adult, RT-PCR) PMID:23326562
- sat1b: (Adult, RT-PCR) PMID:23326562
- satb2: (Hatching:Long-pec, RNA in situ) PMID:24363063; (Hatching:Long-pec, RNA in situ) PMID:21089028
- sb:cb11: (Pharyngula:Prim-25, RNA in situ); (Pharyngula:Prim-15, RNA in situ)
- sb:cb172: (Pharyngula:Prim-15, RNA in situ); (Pharyngula:Prim-25, RNA in situ)
- sb:cb226: (Pharyngula:High-pec, RNA in situ); (Hatching:Long-pec, RNA in situ); 2 more
- sb:cb439: (Pharyngula:Prim-25, RNA in situ); (Pharyngula:Prim-15, RNA in situ)
- sb:cb631: (Pharyngula:Prim-25, RNA in situ); (Pharyngula:Prim-15, RNA in situ)
- sb:eu487: (Pharyngula:High-pec, RNA in situ); (Pharyngula:Prim-25, RNA in situ); 2 more
- sbno1: (Pharyngula:Prim-5, RNA in situ) PMID:20503374
- scinla: (Hatching:Long-pec, RNA in situ) PMID:19681161; (Hatching:Long-pec, RNA in situ) PMID:12629212; 9 more
- scn12aa: (Adult, RT-PCR) PMID:20339120; (Adult, RT-PCR) PMID:16830092
- scn1ba: (Adult, RT-PCR) PMID:17623065
- scn1laa: (Adult, RT-PCR) PMID:20339120; (Adult, RT-PCR) PMID:16830092
- scn1lab (sodium channel, voltage-gated, type I like, alpha b): (Adult, RT-PCR) PMID:20339120; (Adult, RT-PCR) PMID:16830092
- scn2b: (Adult, RT-PCR) PMID:17623065
- scn3b (sodium channel, voltage-gated, type III, beta): (Adult, RT-PCR) PMID:17623065
- scn4aa: (Adult, RT-PCR) PMID:16830092
- scn4ab: (Adult, RT-PCR) PMID:20339120; (Adult, RT-PCR) PMID:16830092
- scn4ba: (Adult, RT-PCR) PMID:17623065
- scn4bb: (Adult, RT-PCR) PMID:17623065
- scn5lab: (Adult, RT-PCR) PMID:20339120
- scn8aa: (Adult, RT-PCR) PMID:16830092; (Adult, RT-PCR) PMID:20339120
- scn8ab: (Adult, RT-PCR) PMID:20339120; (Adult, RT-PCR) PMID:16830092
- scpep1 (serine carboxypeptidase 1): (Pharyngula:High-pec, RNA in situ); (Hatching:Long-pec, RNA in situ); 2 more
- scrt1a: (Hatching:Long-pec, RNA in situ); (Pharyngula:High-pec, RNA in situ)
- sdha: (Pharyngula:Prim-25, RNA in situ); (Pharyngula:Prim-15, RNA in situ); 1 more
- sdhb: (Pharyngula:Prim-15, RNA in situ); (Pharyngula:Prim-25, RNA in situ)
- sec24d: (Larval:Day 4, RNA in situ) PMID:20442775; (Larval:Protruding-mouth, RNA in situ) PMID:20442775; 1 more
- sel1l: (Adult, RT-PCR) PMID:29215726
- selenbp1: (Adult, RT-PCR) PMID:29738878
- selenoh: (Pharyngula:Prim-15, RNA in situ); (Pharyngula:Prim-25, RNA in situ)
- selenon: (Pharyngula:Prim-25, RNA in situ); (Pharyngula:Prim-15, RNA in situ)
- selenop: (Adult, cDNA clone) PMID:16379021
- sema3fa (sema domain, immunoglobulin domain (Ig), short basic domain, secreted, (semaphorin) 3Fa): (Pharyngula:Prim-5, RNA in situ) PMID:37283310
- sema4d: (Adult, RT-PCR) PMID:23466355
- sema6bb: (Pharyngula:Prim-5, RNA in situ) PMID:22330030
- sephs3: (Pharyngula:Prim-25, RNA in situ); (Pharyngula:Prim-15, RNA in situ)
- septin10: (Hatching:Long-pec, RNA in situ) PMID:39672481; (Pharyngula:Prim-5, RNA in situ) PMID:39672481; 1 more
- septin12: (Hatching:Long-pec, RNA in situ) PMID:39672481; (Pharyngula:Prim-5, RNA in situ) PMID:39672481; 1 more
- serpinb1l2: (Larval:Protruding-mouth, RT-PCR) PMID:40114969
- seta: (Hatching:Long-pec, RNA in situ) PMID:27754889
- setb (SET nuclear proto-oncogene b): (Pharyngula:Prim-25, RNA in situ); (Larval:Protruding-mouth, RNA in situ); 2 more
- setd6: (Pharyngula:Prim-15, RNA in situ); (Pharyngula:Prim-25, RNA in situ); 2 more
- sfpq: (Adult, RT-PCR) PMID:17393485
- sfrp5: (Pharyngula:Prim-15, RNA in situ) PMID:16504595
- sfxn1: (Larval:Day 5, RNA in situ) PMID:33524530; (Larval:Day 4, RNA in situ) PMID:33524530; 4 more
- sgpl1: (Adult, RT-PCR) PMID:23229546
- sgpp1b: (Adult, RT-PCR) PMID:23229546
- sh2b1 (SH2B adaptor protein 1): (Larval:Days 7-13, RNA in situ) PMID:40915553
- sh2b3: (Larval:Day 4, RNA in situ) PMID:40915553; (Larval:Protruding-mouth, RNA in situ) PMID:40915553; 2 more
- sh3bp4a: (Pharyngula:High-pec, RNA in situ); (Hatching:Long-pec, RNA in situ)
- sh3gl1b (SH3-domain GRB2-like 1b): (Pharyngula:High-pec, RNA in situ); (Hatching:Long-pec, RNA in situ)
- sh3glb2b: (Pharyngula:Prim-25, RNA in situ); (Pharyngula:High-pec, RNA in situ); 2 more
- sharpin: (Hatching:Long-pec, RNA in situ) PMID:20956555; (Larval:Protruding-mouth, RNA in situ) PMID:20956555; 1 more
- shha: (Hatching:Long-pec, RNA in situ) PMID:15844196
- shisa2a: (Hatching:Long-pec, RNA in situ); (Pharyngula:High-pec, RNA in situ)
- shisa6b: (Adult, RT-PCR) PMID:36737489; (Juvenile:Days 45-89, RT-PCR) PMID:36737489; 2 more
- shmt2: (Adult, RT-PCR) PMID:17664250
- shox: (Adult, RT-PCR) PMID:25483930
- shroom4: (Hatching:Long-pec, RNA in situ) PMID:36379543
- si:busm1-57f23.1: (Pharyngula:High-pec, RNA in situ); (Pharyngula:Prim-15, RNA in situ); 2 more
- si:ch211-222l21.1: (Pharyngula:Prim-25, RNA in situ); (Hatching:Long-pec, RNA in situ)
- si:ch211-51c14.1: (Adult, RT-PCR) PMID:35616009
- si:dkey-239d21.1: (Pharyngula:High-pec, RNA in situ); (Hatching:Long-pec, RNA in situ)
- si:dkey-92j12.5: (Pharyngula:Prim-25, RNA in situ) PMID:36429029
